GYG1 (Homo sapiens): relations recorded in curated interaction databases

GYG1 interacts with AMY1A (BioGRID) [PMID 33961781]; AMY1B (BioGRID) [PMID 33961781]; AMY1C (BioGRID) [PMID 33961781]; AMY2A (BioGRID) [PMID 33961781]; C1QTNF9 (IntAct/BioGRID) [PMID 23414517]; CD6 (IntAct/BioGRID) [PMID 21988832]; CEP170 (IntAct) [PMID 35709258]; CLASP2 (IntAct) [PMID 31585087]; CMSS1 (IntAct/BioGRID) [PMID 21988832]; ESD (BioGRID) [PMID 26344197]; GABARAP (IntAct) [PMID 20562859]; GABARAPL1 (IntAct) [PMID 20562859]; GBE1 (IntAct/BioGRID) [PMID 28514442, 33961781]; GGT1 (BioGRID) [PMID 26344197]; GOT2 (BioGRID) [PMID 26344197]; GYG2 (IntAct/BioGRID/HPRD) [PMID 9857012, 28514442, 33961781, 35271311]; GYS1 (IntAct/BioGRID/HPRD) [PMID 16189514, 17055998, 25416956, 32296183, 35271311]; HSPA8 (BioGRID) [PMID 32687490]; LRRK2 (IntAct) [PMID 24687852]; PGM5 (BioGRID) [PMID 26344197]; PIK3CB (IntAct/BioGRID) [PMID 32707033]; POM121 (IntAct/BioGRID/HPRD) [PMID 16189514]; POM121C (BioGRID/HPRD) [PMID 16189514]; PPP1CA (IntAct/BioGRID) [PMID 26186194, 28330616]; PPP1R3B (BioGRID) [PMID 26186194].
GYG1 interacts with PPP1R3C (IntAct/BioGRID) [PMID 26186194, 28514442]; PRKAA2 (IntAct/BioGRID) [PMID 20562859]; PRKAB2 (IntAct/BioGRID) [PMID 20562859, 28514442, 31900314]; PRKCA (IntAct/BioGRID) [PMID 32707033]; PRKN (BioGRID) [PMID 35509820]; PYGB (BioGRID) [PMID 33961781]; RECQL4 (BioGRID) [PMID 29229926]; RPN2 (BioGRID) [PMID 36168628]; SDCCAG8 (IntAct) [PMID 27224062]; SLK (IntAct/BioGRID) [PMID 32707033]; SOX12 (BioGRID) [PMID 35271311]; SRP14 (BioGRID) [PMID 35271311]; SRP9 (BioGRID) [PMID 35271311]; STBD1 (IntAct/BioGRID) [PMID 26186194, 28514442, 33961781]; TJP1 (BioGRID) [PMID 34079125]; TRIM7 (BioGRID/HPRD) [PMID 11916970, 14984203, 33989636, 35893676, 35982226]; UHMK1 (IntAct/BioGRID) [PMID 32707033]; ULK1 (IntAct/BioGRID) [PMID 32707033]; UVRAG (IntAct) [PMID 20562859]; WDR26 (BioGRID) [PMID 35271311]; XPO1 (BioGRID) [PMID 26673895]; ZFP41 (BioGRID) [PMID 26186194].